Disease: Spondylometaphyseal dysplasia, 'corner fracture' type
Species: Homo sapiens
Database: Orphanet rare diseases and associated genes
Description: Spondylometaphyseal dysplasia, 'corner fracture' type is a skeletal dysplasia associated with short stature, developmental coxa vara, progressive hip deformity, simulated 'corner fractures' of long tubular bones and vertebral body abnormalities (mostly oval vertebral bodies).
Identifier: ORPHA:93315
Parent terms: is a Spondylometaphyseal dysplasia; is a Type 2 collagen-related bone disorder

Associated genes (2):
- COL2A1 (collagen type II alpha 1 chain): candidate gene tested, (not yet assessed) PMID:17163530
- FN1 (fibronectin 1): disease-causing germline mutation(s), PMID:29100092
